Organism: Bos taurus
Source: Gene Ontology annotations
Aspect: biological process
Evidence codes: IDA direct assay

Genes annotated directly (1):
- INS (insulin): involved in, IDA (occurs in mammary gland; happens during lactation) PMID:10659969

Further genes annotated to more specific terms (10):
SCN3B, NPPA, TGFB2, ADM, KCNQ1, SLC1A1, EDN2, EDN1, APLN, ADRB1

GO term: positive regulation of blood circulation
Any process that activates or increases the frequency, rate or extent of blood circulation.
Identifier: GO:1903524
Synonyms: up regulation of blood circulation; up-regulation of blood circulation; upregulation of blood circulation
Parent terms: is a positive regulation of multicellular organismal process; is a regulation of blood circulation
Regulates: positively regulates blood circulation
Child terms with annotated genes: positive regulation of heart contraction (10)
